Organism: Homo sapiens
Source: Rat Genome Database disease ontology annotations
Evidence codes: IAGP association of genotype and phenotype

Genes annotated directly (1):
- UBA2 (ubiquitin like modifier activating enzyme 2): IAGP from ClinVar; IAGP from OMIM; IAGP from ClinVar PMID:25741868; 1 more

Disease: ACCES Syndrome
Identifier: DOID:9004913
Synonyms: ACCES; aplasia cutis congenita with ectrodactyly skeletal syndrome
Parent terms: is a ectodermal dysplasia
